regulation of interleukin-18 production (GO:0032661)
Homo sapiens, miEAA, GO Annotations indirect mature

microRNAs (25):
hsa-miR-1207-3p, hsa-miR-2355-5p, hsa-miR-3152-5p, hsa-miR-3658, hsa-miR-3934-5p, hsa-miR-4258, hsa-miR-4426, hsa-miR-4530, hsa-miR-4647, hsa-miR-4662b, hsa-miR-4701-5p, hsa-miR-4713-5p, hsa-miR-552-3p, hsa-miR-629-3p, hsa-miR-646, hsa-miR-6778-3p, hsa-miR-6782-3p, hsa-miR-6791-3p, hsa-miR-6807-5p, hsa-miR-6829-3p, hsa-miR-6832-3p, hsa-miR-6836-3p, hsa-miR-6867-3p, hsa-miR-7108-3p, hsa-miR-7856-5p
